PMC10875024__F8
Homo sapiens, Harmonizome dataset PFOCR Pathway Figure Associations 2024

Key signaling pathways regulating stem cell pluripotency (Pathway Figure Optical Character Recognition, )

Study: PMC10875024
Link: https://pfocr.wikipathways.org/figures/PMC10875024__F8.html
Set type: pathway
Association: protein-pathway associations extracted from figures in published literature
Measurement: association by literature curation

Genes (12):
- LIFR (LIF receptor subunit alpha)
- APC (APC regulator of Wnt signaling pathway)
- BMP4 (bone morphogenetic protein 4)
- TCF3 (transcription factor 3)
- LIF (LIF interleukin 6 family cytokine)
- STAT3 (signal transducer and activator of transcription 3)
- NODAL (nodal growth differentiation factor)
- SKIL (SKI like proto-oncogene)
- EMB (embigin)
- REST (RE1 silencing transcription factor)
- SOX2 (SRY-box transcription factor 2)
- NANOG (Nanog homeobox)
